muscularis mucosa of prostatic urethra
Mus musculus, Alliance of Genome Resources curated wild-type expression

The muscularis mucosa of prostatic urethra (mmprur) (TS:28-28) is a thin, discontinuous layer comprised of wisps of smooth muscle, located between the lamina propria and the submucosa. Expresses markers of smooth muscle including ACTA2-protein and smooth muscle alpha actin (Acta2).

Identifier: EMAPA:32302
Parent terms: part of mesenchymal layer of prostatic urethra
Aspect: anatomical structure

Genes expressed here (8):
- Wnt2b (wingless-type MMTV integration siteWNT): (TS28, RNA in situ)
- Wnt5b (WNT family member 5B): (TS28, RNA in situ)
- Wnt5a (WNT family member 5A): (TS28, RNA in situ)
- Wnt9a (WNT family member 9A): (TS28, RNA in situ)
- Rspo4 (R-spondin 4): (TS28, RNA in situ)
- Wnt2 (WNT family member 2): (TS28, RNA in situ)
- Dnmt1 (DNA methyltransferase 1): (TS28, RNA in situ)
- Kdm1a (lysine (K)-specific demethylase 1A): (TS28, RNA in situ)
